Organism: Mus musculus
Source: MSigDB 2026.2.Mm, GO biological process

Members (9):
Casp3, Bloc1s5, Slc30a4, Bloc1s6, Ido1, Alk, Igf1, Otop1, Bace1

Gene list: GOBP_SWIMMING_BEHAVIOR
swimming behavior
Exact source: GO:0036269
